# endoplasmic reticulum unfolded protein response

Organism: Aspergillus nidulans FGSC A4
Source: Gene Ontology annotations
Aspect: biological process
Evidence codes: IBA biological aspect of ancestor; IEA electronic annotation

The series of molecular signals generated as a consequence of the presence of unfolded proteins in the endoplasmic reticulum (ER) or other ER-related stress; results in changes in the regulation of transcription and translation.

Genes annotated directly (3):
- ANIA_01133 (Bax inhibitor-1 family protein): involved in, IBA; IEA
- yos9: involved in, IBA; IEA
- ireA (bifunctional endoribonuclease/protein kinase IRE1): involved in, IEA

Genes annotated directly: involved in, IBA (6):
ANIA_00909, ANIA_01510, ANIA_03449, ANIA_08290, ANIA_08817, bipA

Identifier: GO:0030968
Synonyms: ER unfolded protein response; erUPR
Parent terms: is a response to endoplasmic reticulum stress; is a intracellular signal transduction; part of cellular response to unfolded protein
Child terms with annotated genes: IRE1-mediated unfolded protein response (1)
